decreased circulating adrenocorticotropin level
Rattus norvegicus, Rat Genome Database, Mammalian Phenotype annotations

decreased concentration in the blood of the pituitary hormone that stimulates the secretion of adrenal cortical steroids and induces growth of the adrenal cortex

Identifier: MP:0002664
Synonyms: reduced circulating adrenocorticotropin level
Parent terms: is a decreased circulating pituitary hormone level; is a decreased adrenocorticotropin level

Genes whose perturbation gives this phenotype (1):
- Dpp4 (dipeptidylpeptidase 4): PMID:19327106
